NR4A2 (nuclear receptor subfamily 4 group A member 2)
Homo sapiens, ChEA3 tissue library, circulatory

Content: genes co-expressed with the factor in samples of this tissue

Co-expressed genes (300):
FOS, IGHVII-30-43, BCL2A1, CCL20, FTLP5, FTLP15, RPS23P8, RPS27P27, HCAR2, CCL4, TRBC1, TREM2, PLEK, CXCL2, HLA-DRB3, G0S2, CCR5, CCL3, TIMM8BP2, CH17-8C20.5, CD8A, HLA-DRB5, FOSB, ID2, FCER1G,
HLA-DRB1, CCL3L3, NFKBIA, ICAM4, DUSP2, CXCL3, MAP1LC3B2, AQP9, RP11-34P1.2, MTND1P23, HSPE1P4, IGSF6, NACA3P, CA2, TRGC2, CCDC152, FTLP8, CHURC1-FNTB, TRGC1, EGR1, SLAMF7, CD52, CCRL2, CPVL, CD83,
LY96, TYROBP, HCAR3, HSPA6, BIRC3, CTB-63M22.1, EOMES, LY86, GADD45G, RPL36AL, TRAC, MRNIP, TMEM176B, CTD-2062F14.2, AP000687.1, GMFG, SLAMF1, HCST, APOC1P1, HSPE1P3, AC092933.4, APOC1, MTCO2P2, MAP3K8, MS4A4A,
GADD45B, RGS17P1, SELENOK, FTLP2, PLAUR, LCK, ALOX5AP, IL2RB, RP11-692N5.2, IL23A, KLF10, CTD-2027G2.1, RSRC2, KMO, H3-3B, ZCCHC10, ATF3, PRF1, RPL3P4, HLA-DMA, IL2RG, AL691477.1, CAMTA1, C1QA, MTCO1P40,
AK6, HES1, FTLP14, HLA-DRA, GPR84, GZMH, FGR, PILRA, RP11-40C6.2, UTS2, ZFAND2A, PIK3R5, SAT1, TBX21, TRAPPC2B, TRAT1, MMP9, AIF1, PCDHGA10, RP11-157G21.2, KLRB1, ATP5F1EP2, AC007881.4, CXCL8, HLA-DPB1,
GCHFR, XCL2, AC074019.2, PLA2G7, UBBP4, CST7, CFHR1, THEMIS, SPP1, ELOC, TNFSF14, COX17P1, GMPSP1, RP11-347J14.4, IL18, ATP5PF, AC006978.6, RP11-251G23.2, DNAJB1, CCL4L2, FOLR2, NAMPTP1, CD3D, BTG1, KRT10,
CWC25, FTLP3, HSPA1A, GPR183, HMGB1P21, SNX10, COXFA4L3, RP11-566K19.12, NRBF2P3, TIGIT, RP11-435P24.2, RP11-12A2.1, APOBEC3H, APOE, IL1RN, ZFP36, NCF4, IRF8, CASP1, IGFLR1, FTH1P10, PRDM1, RP11-368J21.3, CTSS, ZNF267,
NDUFB2, CCR7, RP11-134F2.7, CALHM6, RBM48, MOGAT1, ABCB5, LRRC69, MED4, SGPP2, CCL5, EIF1B, MGC2752, OSER1, TMEM70, NINJ1, ZNG1B, CDH18, SEC62, RP11-74C1.2, LEKR1, GPR171, B2M, HMGB1P3, ARID4B,
FTL, ARC, ZNF177, ZFP91-CNTF, RPL5P28, SLIRP, RP11-546B8.3, RPS14P8, HEY1, MNDA, CD53, PSMC1P5, UBE2D1, EGR2, GGTA1P, EAF2, RP11-30B1.1, OTOA, IFI30, EIF4EBP3, TRBC2, RP11-686D22.10, HIGD1B, CD300LF, RP11-208P4.1,
GZMB, WTAP, NDUFA12, CHMP4A, GNLY, TMEM52B, AC109638.1, KRTAP3-2, TXNP1, TRAV6, RP11-294J22.5, UNCX, MED15P9, CD300LB, ST18, UQCR10, PAIP2, ATP5MK, NBPF19, RPL21P7, TMEM26, VRTN, KLF6, SDS, RPS7P3,
HLA-DRB7, TXNP3, RP11-361A23.2, CD80, IER5, HSPE1P1, CH17-472G23.2, NBPF9, BEND2, RP11-434J24.2, ZNHIT1P1, NFKB1, CCL3L1, TNFSF8, RPL5P34, CCL18, LGALS3, AP000580.1, HNRNPA1P40, CD58, RP11-154D3.1, RP11-794C22.2, PRMT9, ZRSR2, FTH1P4,
FGD3, CLDND1, AKR1D1, ITGAM, LCP2, PADI4, RP11-953B20.2, EPC1, NDUFC2-KCTD14, RP5-837J1.1, CARD16, GPR132, FTLP17, CD96, ZNF706, STX11, HSPE1P7, CCDC174, OSM, TXN, CHMP1B, MTCYBP4, AC009302.2, OR7E94P, RP11-758G22.1
